Gene set: NKX2-2-AS1
Species: Homo sapiens
Database: Enrichr library lncHUB lncRNA Co-Expression
Set type: genes whose expression correlates most with the named gene across public RNA-seq samples
Resource: https://amp.pharm.mssm.edu/lnchub/

Genes (100):
CMTM5 GAD2 PCDHGA3 TRIM9 LHFPL4 PCDHGB2 NLGN2 NOVA1 APBB1 MIR9-1HG KCNK16 APC2 PCDHGA11 PCDHGB4 MAGED4B PCDHGA7 PCDHGA12 SNTG1 PCDHGC5 SMOC1 SLC35F1 SLAIN1 KCNA5 GRIA3 GPM6A
PCDHGA6 ATAT1 BAALC FXYD6 CXXC4 GPR148 CRYBA2 ATCAY CACNA1A CFC1B SLITRK2 WSCD1 PCDHGA2 CADM4 NLGN3 SYT11 RFX6 MYT1 NRXN2 CRMP1 SCRG1 DPYSL4 CRB1 LRRC4B BCAN
TUBB2B NCAM1 GIPR LRRTM3 PAX6 GRIK4 APBA2 MAGED4 DNAJC18 NIM1K FAM131B PCDHGA5 CFC1 ELAVL3 PCDHGC3 PCDHGA9 DSCAM CACNG7 PCDHGB3 DNER RND2 RAB33A B3GAT1 NKX2-2 FEZ1
OLIG2 PCDHGB6 CASTOR3P PCDHGA10 PCDHGB7 OLIG1 TMEM132B PCDHGA8 LHFPL3 GPR119 SIRT2 MTSS2 PCDHGA1 PCDHGB5 PCDHGB1 PLPPR1 SHISA7 GPR179 SCD5 PCDHGC4 SOX8 CPE PCDHGA4 ABCC8 NOL4
